Organism: Homo sapiens
Source: GenCC gene-disease validity submissions

Genes (1):
- MYO5B (myosin VB): supportive (autosomal recessive, Orphanet) PMID:27532546

Disease: MYO5B-related progressive familial intrahepatic cholestasis
Identifier: MONDO:0018804
